Organism: Candida parapsilosis CDC317
Source: Gene Ontology annotations
Aspect: molecular function
Evidence codes: IEA electronic annotation

Genes annotated directly (2):
- HRT2 (putative methyltransferase): enables, IEA
- CPAR2_407110 (uncharacterized protein): enables, IEA

GO term: inorganic diphosphate phosphatase activity
Catalysis of the reaction: diphosphate + H2O = H+ + 2 phosphate.
Identifier: GO:0004427
Synonyms: inorganic diphosphatase activity
Parent terms: is a pyrophosphatase activity
